positive regulation of calcium ion import across plasma membrane
Schizosaccharomyces pombe, Gene Ontology annotations

Any process that activates or increases the frequency, rate or extent of calcium ion import across plasma membrane.

Identifier: GO:1905665
Synonyms: up regulation of calcium ion import across plasma membrane; up-regulation of calcium ion import across plasma membrane; upregulation of calcium ion import across plasma membrane
Parent terms: is a positive regulation of calcium ion import; is a positive regulation of calcium ion transmembrane transport; is a regulation of calcium ion import across plasma membrane
Regulates: positively regulates calcium ion import across plasma membrane
Aspect: biological process
Evidence codes: IMP mutant phenotype

Genes annotated directly (1):
- pmk1 (MAP kinase Pmk1): involved in, IMP PMID:21811607
